Disease: Localized Epidermolysis Bullosa Simplex 2C
Species: Rattus norvegicus
Database: Rat Genome Database disease ontology annotations
Description: This is an autosomal dominant skin disorder with intraepidermal blistering after minor trauma mainly restricted to hands and feet beginning in infancy.
Identifier: DOID:9002226
Synonyms: EBS2C; epidermolysis bullosa simplex 2C, Weber-Cockayne type
Parent terms: is a epidermolysis bullosa simplex
Evidence codes: ISO sequence orthology

Genes annotated directly (1):
- Krt5 (keratin 5): ISO from OMIM; ISO from ClinVar PMID:16098032
